basal laminar drusen
Homo sapiens, Alliance of Genome Resources disease annotations

A retinal drusen characterized by yellow-white deposits (drusen) that accumulate beneath the retinal pigment epithelium on Bruch membrane and that has material basis in mutations in the CFH gene on chromosome 1q31.3.

Identifier: DOID:0060746
Synonyms: cuticular drusen; drusen of Bruch membrane; grouped drusen, early adult-onset
Parent terms: is a monogenic disease; is a retinal drusen; is a Hereditary Eye Diseases
Evidence codes: IAGP association of genotype and phenotype

Associated genes (1):
- CFH (complement factor H): implicated, IAGP
